microRNA set: Rabl6
Species: Mus musculus
Database: miEAA, miRTarBase mature

microRNAs (1):
- mmu-miR-125b-5p
